Relations of Homo sapiens CCM2L in MSigDB transcription factor motif sets, through Pathway Commons

CCM2L has its expression controlled by GATA4; HNF1A; LEF1; NR3C1; REL; RELA; SOX9.